Organism: Rattus norvegicus
Source: Gene Ontology annotations
Aspect: biological process
Evidence codes: IEA electronic annotation; ISO sequence orthology

Genes annotated directly (4):
- Fgl2 (fibrinogen-like 2): acts upstream of or within, ISO
- Mir155hg (Mir155 host gene): involved in, ISO
- Cd68 (Cd68 molecule): involved in, ISO
- Thbs1 (thrombospondin 1): involved in, IEA; ISO

GO term: negative regulation of dendritic cell antigen processing and presentation
Any process that stops, prevents, or reduces the frequency, rate, or extent of dendritic cell antigen processing and presentation.
Identifier: GO:0002605
Synonyms: down regulation of dendritic cell antigen processing and presentation; down-regulation of dendritic cell antigen processing and presentation; downregulation of dendritic cell antigen processing and presentation
Parent terms: is a negative regulation of antigen processing and presentation; is a regulation of dendritic cell antigen processing and presentation
Regulates: negatively regulates dendritic cell antigen processing and presentation
